Organism: Homo sapiens
Source: ChEA3 tissue library, heart
Content: genes co-expressed with the factor in samples of this tissue

Co-expressed genes (300):
HSPE1P19, RP11-178C3.8, RP11-468E2.6, FAM221B, CEACAM7, GUCA2A, MUC17, MTND2P5, REXO1L12P, SLC26A3, RP11-729L2.2, TMIGD1, ALPI, TRIM40, RP5-1092L12.2, MUC2, DNM1P28, AL022578.1, CICP19, RP11-51L5.7, RP4-569D19.5, KRT20, CA15P2, SLC7A9, CEACAM5,
RP11-673D15.8, CLCA1, RP13-395E19.4, AL358852.1, BIN2P2, RPL26P30, HES5, AC004158.1, AQP8, CTD-2553L13.7, RP11-407P2.1, RP1-102E24.9, RP4-559A3.7, RP11-93O17.2, BPIFA3, SUMO2P17, MBD3L1, MTATP6P19, ENSAP3, C19orf48P, KB-1183D5.16, RP11-812E19.14, IGLCOR22-2, CYP2AC1P, RP4-666O22.3,
MRM3P1, AC092066.6, NLRP13, RP11-281O15.5, ZNF317P1, APOBEC1, LONRF2P2, OR10K2, RPL35P2, TRAV38-1, AC005077.5, AC002553.4, CT47A12, ZNRF2P3, LDHAL6DP, NANOS2, SAP18P2, HBBP1, RP5-837I24.5, BTF3P14, ADGRF3, RP11-807E13.3, RP11-440G2.2, RP11-346C16.2, SPMAP2,
HNRNPABP1, CNN3P1, CTD-3222D19.2, RP11-290P14.2, RNF5P1, AC004006.2, RP1-319M7.2, RP11-81M19.3, RP11-466F5.4, RPL26P20, EIF4A1P9, BX842568.4, RPL5P33, RP11-1084J3.1, C19orf73, TRAV22, GPR15LG, PIGR, RP11-475E11.9, ZGPAT, H4C15, RP11-108O10.8, RPSAP75, TMEM45B, RPS2P45,
RP4-595K12.1, AC116050.1, RP11-416A17.1, RP11-267M23.6, HSPE1P8, RP11-281J9.1, OR13D1, RP4-791C19.1, SMR3B, RP11-434H6.2, AC005534.6, C11orf86, RPL7P59, IGHV4-59, RPS3AP33, LGALS4, TSPAN16, RP11-467H10.1, DNAJA1P4, RP11-104G3.7, DUSP15, KB-1589B1.4, SCRT1, RP13-88F20.1, CTD-3105H18.14,
RP11-209A2.1, PRAC2, CLDND2, SP3P, SETP5, NLRP14, H2AC17, ZNF324B, EIF5A2P1, KLF2P2, MUC12, H3C6, RP11-493G17.4, SPMAP2L, GDI2P2, RPL21P5, KRT8P26, PGC, RP11-295B17.6, CTD-2006C1.13, TPT1P4, SAXO1, PLA2G1B, CDHR2, AC079922.2,
GP5, HNRNPA1P9, RP11-1082L8.1, SCUBE2, AC073055.2, RP11-114H24.4, GLULP5, ARIH2OS, IMMP1LP1, RETN, POM121L6P, RP11-20I23.3, NIFKP4, AD000671.6, RP11-397J20.1, AOX3P, CD69, KB-1592A4.16, RP11-468O2.1, UBE2CP2, ELAVL3, TRIM80P, CDHR5, HSPE1P27, HNRNPDLP4,
LEKR1, SFXN5, CLRN3, TAFA2, SUN3, DOCK11P1, ADRB2, TNFRSF17, EEF1A1P2, TLX2, H3C8, RP1-217P22.2, AHSP, AC004870.5, CATSPER4, AC091493.1, SI, ATP5PBP1, MTND5P12, ATP5F1AP7, LRRC31, AC091492.2, CEACAM6, MEP1B, GBA3,
RPS3AP12, FRG2C, WDR74, H3C10, CTD-2207O23.12, MAGEC3, AC097721.1, TAF1L, CNDP1, RP11-478C6.1, MALRD1, SMIM18, MTND5P2, RPL12P25, MAGED4, H4C16, SHMT1P1, CYB5D2, CCT5P1, PROCA1, CTD-2370N5.3, MRPL55, PPIAP14, SEPTIN1, H2AC25,
FAHD2P1, PRORY, RP11-484D2.3, LRRC26, SLC13A2, RP11-561N12.5, SACK1E, PUS1, KCTD9P2, AGBL2, CTD-2515H24.1, SOX3, ODAD2P1, C2CD4B, RRH, ATP5MC1P4, SEPTIN7P9, RP11-47A17.2, H2BC8, ANKRD37, NTMT2, NPAS3, GPR84, H4C2, PRTN3,
RPL23AP3, VCX3B, RP11-196G11.1, RP11-122L4.2, CTD-2554C21.1, TNFSF9, CD300C, RPL21P123, H4C11, TAS2R43, FABP6, H2BC20P, RP11-701H24.9, H2BC7, PRAP1, ARHGEF40, LPXN, TMEM86A, C6orf52, ALDOB, LINC03042, G6PC1, TNFSF13B, ZNF628, PPP1R14D,
ANKS4B, HMGN1P14, CXCR3, CCNB3, AC069213.4, RBMX, AC115617.2, FTLP10, RANBP1, CSKMT, ABCB5, CTD-3006G17.2, MTCYBP21, DBP, CTC-250P20.1, UST, CMB9-22P13.1, PPM1N, GBP1P1, CICP3, AC006116.22, NANOS3, KCNB2, RPS19P3, ARID5B

Transcription factor: KLF17 (KLF transcription factor 17)
